KIF3B
Homo sapiens, miEAA, miRTarBase mature

microRNAs (48):
hsa-miR-10a-5p, hsa-miR-1226-5p, hsa-miR-129-5p, hsa-miR-1292-5p, hsa-miR-1304-5p, hsa-miR-146b-3p, hsa-miR-15a-5p, hsa-miR-15b-5p, hsa-miR-16-5p, hsa-miR-181a-5p, hsa-miR-181b-5p, hsa-miR-181c-5p, hsa-miR-181d-5p, hsa-miR-1914-3p, hsa-miR-195-5p, hsa-miR-204-3p, hsa-miR-222-3p, hsa-miR-3173-5p, hsa-miR-3184-5p, hsa-miR-324-5p, hsa-miR-410-3p, hsa-miR-423-5p, hsa-miR-4292, hsa-miR-4294, hsa-miR-4424,
hsa-miR-4468, hsa-miR-4471, hsa-miR-4646-5p, hsa-miR-4682, hsa-miR-4716-3p, hsa-miR-4723-5p, hsa-miR-5194, hsa-miR-5698, hsa-miR-646, hsa-miR-6734-5p, hsa-miR-6738-5p, hsa-miR-6750-3p, hsa-miR-6791-5p, hsa-miR-6794-5p, hsa-miR-6799-3p, hsa-miR-6834-5p, hsa-miR-6870-5p, hsa-miR-7111-5p, hsa-miR-7976, hsa-miR-8055, hsa-miR-8059, hsa-miR-8077, hsa-miR-874-3p
